# short stature, facial dysmorphism, and skeletal anomalies with or without cardiac anomalies 1

Organism: Mus musculus
Source: Alliance of Genome Resources disease annotations
Evidence codes: IEA electronic annotation

A syndrome characterized by distinctive facial features including midface retrusion, short upturned nose, long philtrum, high-arched or cleft palate, and variable degrees of micrognathia and dental crowding with keletal anomalies including patterning defects of the axial skeleton, characterized by 11 pairs of ribs and brachydactyly of the fifth ray that has material basis in heterozygous mutation in the BMP2 gene on chromosome 20p12.

Associated genes (1):
- Bmp2 (bone morphogenetic protein 2): implicated via orthology, IEA based on BMP2 (Hsa)

Identifier: DOID:0060989
Synonyms: SSFSC1
Parent terms: is a autosomal dominant disease; is a Short Stature, Facial Dysmorphism, and Skeletal Anomalies with or without Cardiac Anomalies
